microRNA set: FAM89A
Species: Homo sapiens
Database: miEAA, NPInter mature

microRNAs (23):
hsa-miR-130a-3p, hsa-miR-130b-3p, hsa-miR-149-3p, hsa-miR-212-5p, hsa-miR-301a-3p, hsa-miR-301b-3p, hsa-miR-302a-3p, hsa-miR-302b-3p, hsa-miR-302d-3p, hsa-miR-302e, hsa-miR-3666, hsa-miR-372-3p, hsa-miR-373-3p, hsa-miR-4295, hsa-miR-454-3p, hsa-miR-485-3p, hsa-miR-520a-5p, hsa-miR-520b-3p, hsa-miR-520c-3p, hsa-miR-520d-5p, hsa-miR-520e-3p, hsa-miR-6884-5p, hsa-miR-93-3p
